# GO0033523 histone h2b ubiquitination

Organism: Homo sapiens
Source: miEAA, miRWalk GO mature

microRNAs (21):
hsa-miR-24-3p, hsa-miR-26b-5p, hsa-miR-1296-5p, hsa-miR-1226-3p, hsa-miR-615-3p, hsa-miR-92a-3p, hsa-let-7b-5p, hsa-miR-1229-3p, hsa-miR-186-5p, hsa-miR-769-5p, hsa-miR-320a-3p, hsa-miR-155-5p, hsa-miR-331-3p, hsa-miR-20a-5p, hsa-miR-221-3p, hsa-miR-34a-5p, hsa-miR-23b-3p, hsa-miR-101-3p, hsa-miR-26a-5p, hsa-miR-19b-3p, hsa-miR-100-5p
